Organism: Xenopus tropicalis
Source: Gene Ontology annotations
Aspect: molecular function
Evidence codes: IBA biological aspect of ancestor; IEA electronic annotation

Genes annotated directly (4):
- glra1: enables, IEA
- glra2: enables, IEA
- glra3: enables, IEA
- gnmt: enables, IBA

GO term: glycine binding
Binding to glycine, aminoethanoic acid.
Identifier: GO:0016594
Synonyms: aminoacetic acid binding; aminoethanoic acid binding; Gly binding
Parent terms: is a amino acid binding; is a carboxylic acid binding; is a cation binding
